Organism: Mus musculus
Source: Mouse Genome Informatics, Mammalian Phenotype annotations of single-gene genotypes

Genes whose perturbation gives this phenotype (2):
- Ntf3 (neurotrophin 3): Ntf3<tm1Par>/Ntf3<tm1Par> PMID:8841198
- Tbc1d32 (TBC1 domain family, member 32): Tbc1d32<b2b2284Clo>/Tbc1d32<b2b2284Clo>

Phenotype: premature closure of the ductus arteriosus
premature regression of the ductus arteriosus that normally regresses into a fibrous cord, the ligamentum arteriousum after birth
Identifier: MP:0010576
Synonyms: premature regression of the ductus arteriosus
Parent terms: is a abnormal fetal ductus arteriosus morphology
